# Alveolar rhabdomyosarcoma

Organism: Homo sapiens
Source: DisGeNET, all sources
Class: Neoplastic Process

Score 0.3 or more (5):
PAX3, FOXO1, PAX7, WWTR1, TP73

Score 0.1 to 0.3 (2):
- KEAP1 (kelch like ECH associated protein 1)
- DICER1 (dicer 1, ribonuclease III)

Score below 0.1, mostly text-mined (108):
RHD, MYCN, KIDINS220, EWSR1, MET, MYOG, TP53, NR0B1, ALK, CCND1, CAV1, CDK4, FGFR1, FGFR4, IGF1R, MDM2, MYOD1, PDGFRA, RAC1, SNAI1, TFAP2B, NCOA2, RASSF4, AP2B1, AKT1,
APEX1, CD34, CDKN1C, CDKN2A, CHD4, CNR1, CPT1A, E2F1, EGFR, ERBB2, ERBB3, FOXF1, FOXF2, FLI1, FRZB, GLI1, HGF, NR4A1, IGF2, IGFBP2, IGFBP3, IGHG4, ILK, INSM1, KCNN2,
KDR, MGMT, MMP2, MYC, MYF5, MYF6, NCAM1, NOS1, NOS2, PAX5, ABCB1, PIK3CA, PLK1, PRKCI, MAPK1, MAPK3, MAPK8, RB1, SLC2A4, SMARCB1, SUV39H1, TAFAZZIN, TEAD1, TGFBR2, VEGFA,
TFPI2, IRS4, NCOA1, DLK1, CCNE2, ARHGAP25, HDAC5, OLIG2, SPRY1, MYCNOS, YAP1, IL24, TBC1D9, HEY1, SMUG1, PANX1, CD274, FAM193B, HEATR3, MEG3, HES6, CCDC88A, LRFN3, ALKBH6, ARHGEF25,
MIR200C, MIR221, MIR17HG, MIR324, MIR486-1, XAGE1B, XAGE1A, DUX4

UMLS: C0206655
